# RNA destabilization

Organism: Homo sapiens
Source: Gene Ontology annotations
Aspect: biological process
Evidence codes: IDA direct assay; IMP mutant phenotype; ISS sequence or structural similarity

Any process that decreases the stability of an RNA molecule, making it more vulnerable to degradative processes.

Genes annotated directly (3):
- DXO (decapping exoribonuclease): involved in, ISS
- LIN28B (lin-28 RNA binding posttranscriptional regulator B): involved in, IDA PMID:18951094
- ZC3H18 (zinc finger CCCH-type containing 18): involved in, IMP PMID:28297668

Further genes annotated to more specific terms (191):
AGO2 AGO3 ALKBH5 CELF1 CNOT1 CNOT10 CNOT11 CNOT12 CNOT2 CNOT3 CNOT4 CNOT6 CNOT6L CNOT7 CNOT8 CNOT9 CPEB3 DCP1A DCP1B DCP2 DCPS DDX6 DHX36 DIS3 DIS3L2
DND1 EDC3 EDC4 ELAVL1 FTO FXR1 FXR2 GIGYF2 GTSF1 HNRNPD KHNYN KHSRP LSM1 LSM2 LSM3 LSM4 LSM5 LSM6 LSM7 METTL14 METTL16 METTL3 MEX3D MIR1-1 MIR100
MIR103B1 MIR106A MIR106B MIR125A MIR125B1 MIR128-1 MIR130A MIR130B MIR133A1 MIR135B MIR137 MIR140 MIR142 MIR145 MIR146A MIR149 MIR151A MIR181A2 MIR181B1 MIR181C MIR181D MIR185 MIR18A MIR190B MIR191
MIR192 MIR193A MIR195 MIR199B MIR19A MIR19B1 MIR200B MIR200C MIR203A MIR204 MIR206 MIR20A MIR20B MIR210 MIR211 MIR212 MIR214 MIR223 MIR23A MIR24-1 MIR26B MIR27A MIR27B MIR29B1 MIR302A
MIR302C MIR30B MIR320A MIR326 MIR329-1 MIR337 MIR340 MIR342 MIR34B MIR365A MIR373 MIR423 MIR424 MIR4286 MIR483 MIR485 MIR486-1 MIR491 MIR495 MIR497 MIR501 MIR517A MIR517C MIR519A1 MIR519D
MIR520C MIR543 MIR544A MIR562 MIR608 MIR625 MIR655 MIR663A MIR665 MIR708 MIR885 MIR9-1 MIR93 MIR96 MIR98 MIRLET7A1 MIRLET7B MIRLET7C MIRLET7E MOV10 NANOS1 NANOS2 NANOS3 NOCT NT5C3B
NYNRIN PABPN1 PABPN1L PAN2 PAN3 PARN PATL1 PATL2 PDE12 PIWIL1 PIWIL2 PLEKHN1 PNLDC1 PNPT1 PUM1 PUM2 RBM24 RC3H1 RC3H2 RIDA ROCK1 ROCK2 SAMD4A SAMD4B TARDBP
TRIM71 TUT1 TUT4 TUT7 UPF1 XRN1 YTHDF1 YTHDF2 YTHDF3 ZC3H12A ZC3H12B ZC3H12C ZC3H12D ZFP36 ZFP36L1 ZFP36L2

Identifier: GO:0050779
Parent terms: is a positive regulation of catabolic process; is a regulation of RNA stability; is a positive regulation of RNA metabolic process
Regulates: positively regulates RNA catabolic process
Child terms with annotated genes: mRNA destabilization (191)
